Relations of Homo sapiens BEX3 in MSigDB transcription factor motif sets, through Pathway Commons

BEX3 has its expression controlled by ARNT; E4F1; IRF1; MAZ; MYC; SREBF1; TFCP2; VDR; YY1; ZNF423.